Organism: Mus musculus
Source: Mouse Genome Informatics, Mammalian Phenotype annotations of single-gene genotypes

Genes whose perturbation gives this phenotype (3):
- Clcn5 (chloride channel, voltage-sensitive 5): Clcn5<tm1Gug>/Y PMID:11115837
- Hnf1a (HNF1 homeobox A): Hnf1a<tm1Mya>/Hnf1a<tm1Mya> PMID:8598044; Hnf1a<tm2Mya>/Hnf1a<tm2Mya> PMID:8598044
- Prodh2 (proline dehydrogenase (oxidase) 2): Prodh2<em1Jkni>/Prodh2<em1Jkni> PMID:31821850

Phenotype: hydroxyprolinuria
excretion of excessive amounts of hydroxyproline in the urine
Identifier: MP:0030682
Synonyms: elevated urinary hydroxyproline; increased urine hydroxyproline level
Parent terms: is a aminoaciduria; is a increased hydroxyproline level
